Set: R380A 857
Species: Homo sapiens
Database: Enrichr library Enrichr Users Contributed Lists 2020
Set type: gene lists contributed by users
Resource: https://maayanlab.cloud/Enrichr

Down-regulated or lower (746):
GFOD1, TMEM26, SLC45A4, CDCA3, PPCDC, KRT18, SNX25, ACOT6, GABARAPL3, LUC7L3, ZMYND8, ARL5C, NPC1, USP2, ZRANB3, NCOA6, TENM4, YPEL2, ARHGAP25, TTC3, OGT, WWP1, HBEGF, ITGAX, BUB1B,
UCP3, DGKG, TNF, NASP, RIN2, KLHL24, MLLT6, PLBD1, MYO10, AKAP9, ZC3H12A, TBC1D8, JAG1, ITGA4, ARL11, TMEM245, RGS16, ALS2, GPR137B, HSPB7, HNRNPLL, ADAP2, ACTN1, PAOX, TMEM200A,
CRACR2A, FGD4, AHNAK, KCNN4, KMT5A, CD22, COL5A2, PPP1R9A, WSB1, NCOR1, ACE, ANKRD55, CCRL2, UTRN, PDP1, NEIL3, RFFL, SGMS1, APBA1, OSBPL3, ZNRF1, NFX1, PTGIR, PTPN22, CRLF3,
FAM193A, PPBP, KIF20B, GGA2, NBN, PARVG, RASA4B, CD36, PHLPP1, KIF3C, SYNE2, BAZ2B, ARMC2, ARID5B, TCIRG1, FBXW4, KRT14, ASXL2, PARPBP, CBX7, SRXN1, KIF18B, DNAH12, TOX2, CNTRL,
SLC16A10, CAMTA2, RBM25, PLAUR, WDR91, EHMT1, AHNAK2, PPARG, RASSF8, ZFYVE28, TET2, PTMS, ANKS3, ODF2, CACNA1A, NQO1, CCL5, PER3, ADGRE2, SLC36A2, ZBTB38, MEF2C, ENAM, TNRC6C, KCNJ2,
VPS13C, PNPLA7, EPS8L1, CX3CR1, SEMA6D, CENPE, R3HDM2, TRRAP, MATK, TRIM59, SPP1, CLEC5A, ATF3, GSE1, LENG8, ARID1B, IL20RB, CTSK, TTLL4, PLXNC1, GPSM2, UCP2, ARID4A, FAM219A, SH2B1,
TAF4, XIST, MBTD1, GABARAPL1, NBEAL1, CHD3, MYH9, KCNQ3, DNMT3A, FBXO9, MTURN, GRK5, UBE2C, DCSTAMP, LRP6, INTS6L, MAFF, BTBD19, SRPK1, SERPINE1, GPR176, MAP4K1, NES, CLCN7, CREBBP,
PNISR, HPGDS, SYT7, NOSTRIN, AKAP10, TGFB2, SERINC2, PHTF2, TTC9, PLK2, GABBR2, MACC1, RASGRP3, GON4L, ANKRD12, SLC14A1, AEBP2, INF2, ATP6V0A1, CGREF1, SACK1F, PLCG1, TMC8, RUFY3, SLF2,
PHKA2, SLC9A7, KRT7, EFR3B, TNS1, ARHGAP39, MMP2, RIN3, DENND4C, ABCA6, PCNT, INPP5F, GALNT6, VAT1, BLVRA, ADI1, PLXDC1, IQSEC1, ASAP2, NFKBID, ACOT7, ANGPTL2, PHF20L1, ROCK2, SLC6A8,
TIPARP, TNFAIP3, GADD45A, NR1H3, CSF1, PGM2L1, DAGLB, ADGRE5, PAN3, RYR1, P2RY1, KIF15, TET3, CKAP4, SMG1, SLC27A1, MICAL1, RASGEF1B, PALLD, POLQ, IQGAP2, ALCAM, KLF9, GPR157, MICAL2,
MKI67, UPK1B, GAS2L3, SFSWAP, SENP2, TEC, COL3A1, TNFSF12-TNFSF13, NFKBIA, KIF21B, ST6GAL1, ATP2B1, CEP290, UBR4, SNX7, TM4SF1, MYO5A, ATP8B4, MCF2L, HSPH1, TMEM38B, FAM20C, SMC2, GOLGA3, ARHGAP17,
MAMDC2, MCOLN2, FNIP1, PLEKHA1, ARFGEF1, MAP1A, RARB, GPNMB, UVSSA, DENND2A, PCF11, PLAT, CD83, ATAD2, BRPF3, CDK18, GNL3, LPIN1, IL27RA, STK10, MAPKAPK3, NUSAP1, PTPRS, KMT2A, ARHGAP27,
BUB1, ATP1A3, IKBKE, TMF1, IPO13, PLEKHM3, HVCN1, DENND3, TRIM37, ADAM12, POGK, CDK6, TMEM154, KNSTRN, NOL8, VCL, PLIN2, PTAFR, LGALS3, ZFHX3, FNIP2, DIAPH3, SLC12A2, TIMD4, NAV2,
RSRP1, RNF157, FGF1, MTSS1, LTC4S, BAHCC1, GPR68, PAPSS2, INPP4A, NINL, PRKCH, ASAP1, ILF3, TIMP3, P2RX7, CIPC, KLHL21, NIN, FGD6, EYA4, RAMP1, ALAS1, FAM78B, FLNC, EZR,
DTNBP1, MFSD12, LRRC32, NCOR2, IFRD1, CDC42EP3, CHST15, TCP11L2, BGN, SLAMF7, MICALL1, TMSB10, AKT3, NLRC3, PACS2, TPRA1, RTN4RL2, ERCC6, PLA2G2D, BICD2, DCN, KCNQ1, SMURF1, KMT2C, SEMA4D,
GALNT7, HMMR, CD28, ZC3H4, CCDC88A, RILPL2, MLXIPL, ZFC3H1, FOXQ1, GRAMD4, KRT76, CARD10, MALAT1, VWF, NUAK1, SLC29A1, ASPNAT, PDGFB, TNPO2, TNS3, ANKRD26, ZBTB18, SLC9A4, RGS1, CDC42BPG,
LASP1, ACIN1, MSLN, TPR, PER2, VCAM1, LPCAT1, MYO1F, DCBLD2, MINK1, SGK1, JUP, SMPD3, SDC1, PLEKHN1, N4BP2L1, CLEC10A, COL1A2, ACVRL1, TM4SF19, PIK3CB, RNF166, COL1A1, ANKRD24, GLIPR1,
PRRC2C, SNX30, TRERF1, NXPE4, NRP2, FBLN2, TNFSF12, NKTR, GPR141, ESCO1, PPFIBP2, KIF13B, ADCY7, APBB2, HERPUD1, NFKBIZ, NCOA4, CD74, ZCCHC2, TRIO, PCMTD1, EPHX1, CHD6, FSTL1, ST8SIA6,
CBFA2T3, DNA2, COMP, PSRC1, PLEKHG1, ZMIZ1, DTX4, TECPR1, SHPRH, ACP5, PRAG1, LRRC20, CIITA, MACF1, LTBP4, ANXA1, SLC44A2, FLNB, MALT1, FGF2, PLEKHG5, POMK, SPEN, PDGFRA, PLK3,
NIPBL, BCL2, LYZL4, PRKCD, CEP162, CAPN15, FAM193B, DGKZ, ZFYVE26, FANCD2, PERP, VSIG8, RAI1, ARHGAP19, CAPN11, SYNE3, MMP12, CDCA8, ZC3H12C, PDCD4, PSAT1, CREG2, BRD1, SORBS3, SLC6A12,
CABIN1, CDC7, PRKCB, REM1, SIRPA, RCBTB2, SETD2, NEDD4L, PARP1, HMGA1, TMC3, TRIM29, ANKRD11, APC, MGA, IGF2BP3, PRR11, SLC38A6, ACOX3, TATDN2, KNL1, ANXA4, EIF4A2, MITF, EGR1,
LAMA3, GALNT9, AMZ1, KMT2D, TFEB, PMAIP1, LYST, GTF2H1, CDK1, DHRS3, KLHL38, ATP6V0D2, CST7, DDX17, APOBEC1, ATP6V1C1, SLC25A32, ASPM, TUSC1, PLXND1, REV1, KIF11, PHLDA3, IL7R, ACSS2,
FNBP4, PRC1, GCLC, SEC22C, LTBP3, CPEB4, AHRR, CEP250, SOWAHC, HIVEP3, STARD9, PKP4, ADO, FBXO32, NCAPG, GOLGA4, MYO9A, CCNB2, RASA4, KAT6B, CDC37L1, TACC2, FLCN, RAD51, LY9,
TRIM36, FBN1, DKK2, DUSP6, HIVEP1, IRAK2, CCNA2, SAFB2, LMO2, HIPK2, CENPF, AGAP1, COL6A2, AXL, ICE1, PLEKHM1, SNX27, SRRM2, GRK3, BHLHE40, ANPEP, DDIT3, RANBP10, WDR81, BPTF,
CCDC88C, ZC3H18, TNFSF8, NCK1, SPECC1, EVL, TREM2, JMJD1C, ARHGAP6, DVL2, SULF2, MET, MDN1, TPX2, PLEKHM2, COL5A3, LPL, HECTD4, SYNE1, MED13L, RELL1, GGTA1, YLPM1, ADAMTS10, KMT2B,
MTDH, MAP4K3, RNF144B, FLRT2, TSC1, TFRC, NRXN2, CMYA5, RRAS2, TUBGCP4, TOP2A, GOLGB1, DYNC1H1, PTPRA, STUM, CCDC50, SLTM, YY1AP1, PAXBP1, HIC1, BCAM, AXIN2, HAL, STAC2, RRAGD,
USP31, SAMD8, CCNG2, FOXF2, MMP8, LONRF3, SMC4, TRAF5, CRYAB, ENGASE, JMY, DLGAP5, SMAP2, CLEC4E, KSR2, CCDC88B, BLNK, RORA, ERMARD, CREBRF, GSN, GIGYF1, EFCAB5, TNRC6A, MAP6,
EIF2AK4, PIANP, CLIP1, STAP1, HPGD, SLC26A11, DPEP2, TFDP2, IGF2BP2, C2CD3, SUN2, R3HDM1, CD9, NEIL2, DOT1L, LRRCC1, TNC, GPR155, HECA, LOXL3, PRRC2B, RPS6KA2, ANLN, CNST, FZD7,
CLK4, CEP350, MRAS, CYP27A1, EGR2, ACSS1, RPL10A, NFE2L2, MARVELD1, HAUS8, SLC25A37, HERC1, NUMA1, TRPM4, NEAT1, TBC1D31, PLEKHO1, LDLRAD3, PLXNA1, INPPL1, ANKDD1A, KLHL3, RUSC2, FIRRE, IGF1,
LRRK2, MYO9B, HR, BDP1, WFS1, TPM2, DHPS, FBXL19, BSN, MYRF, SLC25A25, MNT, COL6A3, LIPA, BHLHE41, CEP70, PHLDB1, ARHGAP45, XIRP1, PLAU, RASGEF1A
